Organism: Homo sapiens
Source: DGIdb

Targets (21):
- KCNA10 (potassium voltage-gated channel subfamily A member 10): blocker; GuideToPharmacology
- CYP2C19 (cytochrome P450 family 2 subfamily C member 19): DTC
- MPHOSPH8 (M-phase phosphoprotein 8): DTC
- CYP2D6 (cytochrome P450 family 2 subfamily D member 6 (gene/pseudogene)): DTC
- VDR (vitamin D receptor): DTC, NCI
- NFE2L2 (NFE2 like bZIP transcription factor 2): DTC
- CYP1A2 (cytochrome P450 family 1 subfamily A member 2): DTC
- ABCB1 (ATP binding cassette subfamily B member 1): PharmGKB
- SNCA (synuclein alpha): DTC
- CYP4F2 (cytochrome P450 family 4 subfamily F member 2): PharmGKB
- KDM4A (lysine demethylase 4A): DTC
- CYP3A43 (cytochrome P450 family 3 subfamily A member 43): NCI
- CBX1 (chromobox 1): DTC
- BAZ2B (bromodomain adjacent to zinc finger domain 2B): DTC
- ABCG2 (ATP binding cassette subfamily G member 2 (JR blood group)): NCI
- HSP90AA1 (heat shock protein 90 alpha family class A member 1): DTC
- CYP3A5 (cytochrome P450 family 3 subfamily A member 5): PharmGKB
- CYP3A4 (cytochrome P450 family 3 subfamily A member 4): inhibitor; DTC, GuideToPharmacology, PharmGKB
- NR1H4 (nuclear receptor subfamily 1 group H member 4): DTC
- EHMT2 (euchromatic histone lysine methyltransferase 2): DTC
- CYP2C9 (cytochrome P450 family 2 subfamily C member 9): DTC

Compound: KETOCONAZOLE
